Organism: Homo sapiens
Source: Enrichr library Rare Diseases GeneRIF ARCHS4 Predictions
Set type: genes associated with a disease
Resource: https://www.ncbi.nlm.nih.gov/gene/about-generif

Genes (200):
PXDN, GPC1, MRGPRF, LTBP1, CTSK, LRP1, TUBB6, TMTC1, P4HB, COL6A1, ITGBL1, CHPF2, CHAD, TNS3, FN1, SSC5D, ADGRA2, EMILIN1, PCDHGB5, FBLN5, LAMA4, GALNT5, TMEM214, COL6A2, GNG12,
MFGE8, BGN, PXDC1, MYL9, COL5A1, MYOF, CALD1, PRRX1, RRBP1, CKAP4, LMO7, LOX, FSTL1, CRIM1, THBS1, MYH9, PCOLCE, HDLBP, EHD2, PDGFRB, KDELR2, CALU, COL12A1, CDH11, PDCD1LG2,
ITGA11, KIRREL1, TMEM119, SLC12A4, TGFB1I1, IGFBP7, SURF4, ANGPTL2, ADAMTS2, AC090094.1, CLMP, OMD, ADAM9, CREB3L1, SOST, PARVA, FKBP9, AFAP1, PLOD1, TIMP2, EVC, RECK, FNDC3B, CAVIN1, SH3PXD2B,
CD248, TRAM2, MXRA5, P3H1, IGFBP4, RCN3, LGALS1, SPARC, TPM2, COL1A1, MMP14, VEGFC, GALNT10, CEMIP, ALDH1L2, COL10A1, PTK7, COL5A2, LMNA, MRC2, PDLIM7, DDR2, LAMB2, CTHRC1, NDST1,
COL3A1, CDC42BPB, TAGLN, LAMP1, LRP10, SNX33, P3H3, SH3PXD2A, IBSP, IGFBP6, LAMB1, CD151, ISLR, CCDC80, TNC, SELENON, MMP2, WNT5B, LIMA1, FBLN2, GALNT2, COL8A1, PLOD3, SERPINH1, SDF4,
EFEMP2, ADAM33, BMP1, COPZ2, TWIST2, VASN, C1R, EXT2, GAS6, FRMD6, DAB2, COL4A2, HEG1, NTN4, SFRP4, CCN2, RRAS, PLXNB2, SYDE1, TGFBI, CNOT12, ITGB5, MARVELD1, SEC24D, DKK3,
CHPF, EXT1, ZNF469, LOXL2, HTRA1, MYO1C, TPM4, RAB11FIP5, ARHGEF17, FLNA, PRRX2, ITGB1, NID1, PAMR1, SCARF2, COL6A3, OSMR, CCN1, LASP1, LTBP2, ELN, THBS2, COL1A2, NEK7, STC2,
NIBAN2, LRRC15, GREM1, SHC1, NID2, ABL1, LAMC1, FKBP10, ECM1, SLC39A7, MYO1D, MXRA8, SEC61A1, POFUT2, NBL1, ACTN1, NFATC4, CLIC4, FBN1, COL16A1, LOXL1, KDELR3, B3GNT9, SLC39A13, AEBP1

Gene list: Dentinogenesis imperfecta 1
